GO term: axolemma
Species: Caenorhabditis elegans
Database: Gene Ontology annotations
Description: The portion of the plasma membrane surrounding an axon; it is a specialized trilaminar random mosaic of protein molecules floating within a fluid matrix of highly mobile phospholipid molecules, 7-8 nm in thickness.
Identifier: GO:0030673
Synonyms: axonal membrane
Parent terms: is a neuron projection membrane; part of main axon
Aspect: cellular component
Evidence codes: IC inferred by curator; IDA direct assay

Genes annotated directly (3):
- dat-1 (Sodium-dependent dopamine transporter): located in, IDA PMID:15992384
- mps-1 (MiRP K channel accessory Subunit): located in, IDA PMID:19387491
- seb-3 (G_PROTEIN_RECEP_F2_4 domain-containing protein): located in, IC PMID:22853648
